# Thromboxane signalling through TP receptor

Organism: Homo sapiens
Source: Harmonizome dataset Reactome Pathways 2024
Set type: pathway
Association: protein-pathway associations from curated pathways
Measurement: association by literature curation

Genes (24):
AAMP, GNA11, GNA13, GNA14, GNA15, GNAQ, GNB1, GNB2, GNB3, GNB4, GNB5, GNG10, GNG11, GNG12, GNG13, GNG2, GNG3, GNG4, GNG5, GNG7, GNG8, GNGT1, GNGT2, TBXA2R

Link: https://reactome.org/PathwayBrowser/#/R-HSA-428930
